# Agranulocytosis

Organism: Homo sapiens
Source: DisGeNET, all sources
Class: Disease or Syndrome

Score 0.3 or more (4):
- CSF3 (colony stimulating factor 3)
- NQO2 (N-ribosyldihydronicotinamide:quinone dehydrogenase 2)
- CSF2 (colony stimulating factor 2)
- TCN2 (transcobalamin 2)

Score 0.1 to 0.3 (8):
GFI1, RPL18, RPS28, TAFAZZIN, HYOU1, SF3B1, TET2, UNC13D

Score below 0.1, mostly text-mined (43):
HLA-B HLA-DRB1 HLA-DQB1 NAT2 HSPA1A HSPA1B HSPA2 TPMT RBM45 ABO ALDH2 ATD CNP CRP CYBB CYP2D7 DECR1 FCGR3B FMO3 GNAO1 GSTP1 HLA-DQA1 HLA-DQB2 HSPA4 ITPA
KIT MBL2 MPO GADD45B NFYB NPPC PAEP ABCB1 TNF ANC TBC1D9 ASF1A NOX3 NUDT15 NCOA5 ASPG MIR17HG LOC107987479

UMLS: C0001824
